manganese ion transport
Candida albicans SC5314, Gene Ontology annotations

The directed movement of manganese (Mn) ions into, out of or within a cell, or between cells, by means of some agent such as a transporter or pore.

Identifier: GO:0006828
Parent terms: is a transition metal ion transport
Child terms with annotated genes: manganese ion transmembrane transport (5)
Aspect: biological process
Evidence codes: IBA biological aspect of ancestor

Genes annotated directly: involved in, IBA (5):
- SMF13
- SMF11
- PMR1 (Ca(2+)/Mn(2+)-transporting P-type ATPase)
- SMF3 (putative divalent metal ion transporter)
- SMF12 (divalent metal ion transporter)

Further genes annotated to more specific terms (1):
- GDT1 (putative ribosome biosynthesis protein)
